# MST1 (serine/threonine kinase 4)

Organism: Homo sapiens
Source: KEA3, NetworKIN library
Content: substrates predicted by NetworKIN

Predicted substrates (17):
- RASSF1 (Ras association domain family member 1)
- MBP (myelin basic protein)
- BX276089.2
- MOB1B (MOB kinase activator 1B)
- RASSF2 (Ras association domain family member 2)
- SAV1 (salvador family WW domain containing protein 1)
- AP003355.2
- ANXA2 (annexin A2)
- STK4 (serine/threonine kinase 4)
- GTF2I (general transcription factor IIi)
- RAPGEF4 (Rap guanine nucleotide exchange factor 4)
- RASSF5 (Ras association domain family member 5)
- PRDX6 (peroxiredoxin 6)
- HERC1 (HECT and RLD domain containing E3 ubiquitin protein ligase family member 1)
- TP53 (tumor protein p53)
- AKT1 (AKT serine/threonine kinase 1)
- FOXO1 (forkhead box O1)
